Panacinar Emphysema
Homo sapiens, Harmonizome dataset DisGeNET Gene-Disease Associations

Link: https://www.disgenet.org/browser/0/1/0/C0264393
Set type: disease
Association: gene-disease associations curated from genetic association studies
Measurement: genetic association by data aggregation from genome-wide association and other genetic association studies

Genes (12):
TGFB1 HMOX1 ITGB6 MMP9 MMP12 CYP2A6 ELN MMP2 AGER EPHX1 SERPINA1 TNF
